# BACH1-AS1

Organism: Homo sapiens
Source: Enrichr library lncHUB lncRNA Co-Expression
Set type: genes whose expression correlates most with the named gene across public RNA-seq samples
Resource: https://amp.pharm.mssm.edu/lnchub/

Genes (100):
- ZNF81 (zinc finger protein 81)
- MNDA (myeloid cell nuclear differentiation antigen)
- LDHAL6B (lactate dehydrogenase A like 6B)
- DOCK2 (dedicator of cytokinesis 2)
- ATAD2B (ATPase family AAA domain containing 2B)
- TAS2R30 (taste 2 receptor member 30)
- CCDC200 (coiled-coil domain containing 200)
- EBLN2 (endogenous Bornavirus like nucleoprotein 2)
- REL (REL proto-oncogene, NF-kB subunit)
- SPDYE16 (speedy/RINGO cell cycle regulator family member E16)
- TNRC6B (trinucleotide repeat containing adaptor 6B)
- ARL17A (ARF like GTPase 17A)
- C11orf65 (chromosome 11 open reading frame 65)
- RGS18 (regulator of G protein signaling 18)
- LRRC37A2 (leucine rich repeat containing 37 member A2)
- DOCK8 (dedicator of cytokinesis 8)
- SIRPB2 (signal regulatory protein beta 2)
- CD33 (CD33 molecule)
- CLEC12A (C-type lectin domain family 12 member A)
- RSKR (ribosomal protein S6 kinase related)
- NKTR (natural killer cell triggering receptor)
- POU5F2 (POU domain class 5, transcription factor 2)
- SPATA31G1 (SPATA31 subfamily G member 1)
- ADGRE2 (adhesion G protein-coupled receptor E2)
- ANKRD36B (ankyrin repeat domain 36B)
- TAS2R50 (taste 2 receptor member 50)
- SLC60A2 (solute carrier family 60 member 2)
- TMEM71 (transmembrane protein 71)
- AGO3 (argonaute RISC catalytic component 3)
- ZNF124 (zinc finger protein 124)
- OCLM
- TET2 (tet methylcytosine dioxygenase 2)
- ARID1B (AT-rich interaction domain 1B)
- RC3H1 (ring finger and CCCH-type domains 1)
- GCNT7 (glucosaminyl (N-acetyl) transferase family member 7)
- ATG16L2 (autophagy related 16 like 2)
- HELB (DNA helicase B)
- NLRP3 (NLR family pyrin domain containing 3)
- INO80D (INO80 complex subunit D)
- NUTM2G (NUT family member 2G)
- ZNF460 (zinc finger protein 460)
- BIN2 (bridging integrator 2)
- HELZ (helicase with zinc finger)
- SPDYE9 (speedy/RINGO cell cycle regulator family member E9)
- MYO1F (myosin IF)
- TAS2R46 (taste 2 receptor member 46)
- ANKRD36 (ankyrin repeat domain 36)
- ANKRD44 (ankyrin repeat domain 44)
- NPIPB9 (nuclear pore complex interacting protein family member B9)
- S100Z (S100 calcium binding protein Z)
- DMXL2 (Dmx like 2)
- SPDYE21 (speedy/RINGO cell cycle regulator family member E21)
- NPIPB8 (nuclear pore complex interacting protein family member B8)
- LILRA1 (leukocyte immunoglobulin like receptor A1)
- SPDYE1 (speedy/RINGO cell cycle regulator family member E1)
- IRAK3 (interleukin 1 receptor associated kinase 3)
- ZNF207 (zinc finger protein 207)
- NPIPB5 (nuclear pore complex interacting protein family member B5)
- LRRC37A (leucine rich repeat containing 37A)
- USP15 (ubiquitin specific peptidase 15)
- VPS13B (vacuolar protein sorting 13 homolog B)
- SHPRH (SNF2 histone linker PHD RING helicase)
- TAS2R20 (taste 2 receptor member 20)
- SPDYE2B (speedy/RINGO cell cycle regulator family member E2B)
- BTBD18 (BTB domain containing 18)
- ARRDC5 (arrestin domain containing 5)
- RASGRP4 (RAS guanyl releasing protein 4)
- AGO4 (argonaute RISC component 4)
- NBPF19 (NBPF member 19)
- SPDYE6 (speedy/RINGO cell cycle regulator family member E6)
- BAZ2B (bromodomain adjacent to zinc finger domain 2B)
- CNTRL (centriolin)
- SMG1 (SMG1 nonsense mediated mRNA decay associated PI3K related kinase)
- IL17RA (interleukin 17 receptor A)
- SIRPD (signal regulatory protein delta)
- ZNF852 (zinc finger protein 852)
- PHIP (PHIP subunit of CUL4-Ring ligase complex)
- MEFV (MEFV innate immunity regulator, pyrin)
- ARL17B (ARF like GTPase 17B)
- SPDYE2 (speedy/RINGO cell cycle regulator family member E2)
- EVI2B (ecotropic viral integration site 2B)
- FCN1 (ficolin 1)
- NAIP (NLR family apoptosis inhibitory protein)
- ZNF782 (zinc finger protein 782)
- TAS2R43 (taste 2 receptor member 43)
- MIS18BP1 (MIS18 binding protein 1)
- KMT2C (lysine methyltransferase 2C)
- ZNF808 (zinc finger protein 808)
- TMPPE (transmembrane protein with metallophosphoesterase domain)
- WDFY2 (WD repeat and FYVE domain containing 2)
- GPR52 (G protein-coupled receptor 52)
- TSSK4 (testis specific serine kinase 4)
- LYST (lysosomal trafficking regulator)
- TAS2R13 (taste 2 receptor member 13)
- SPDYE5 (speedy/RINGO cell cycle regulator family member E5)
- ZMYM6 (zinc finger MYM-type containing 6)
- BIRC6 (baculoviral IAP repeat containing 6)
- TAS2R19 (taste 2 receptor member 19)
- GAPT (GRB2 binding adaptor protein, transmembrane)
- SUMO4 (small ubiquitin like modifier 4)
